Organism: Mus musculus
Source: Alliance of Genome Resources curated wild-type expression
Aspect: anatomical structure

Genes expressed here (119):
- Amigo3 (adhesion molecule with Ig like domain 3): (TS23, RNA in situ) PMID:21267068
- Anxa4 (annexin A4): (TS20, immunohistochemistry) PMID:8744441
- Arx (aristaless related homeobox): (TS20, RNA in situ) PMID:22696295; (TS23, RNA in situ) PMID:21267068
- Ascl1 (achaete-scute family bHLH transcription factor 1): (TS19, RNA in situ) PMID:23324743
- B230354K17Rik (RIKEN cDNA B230354K17 gene): (TS23, RNA in situ) PMID:21267068
- Barx2 (BarH-like homeobox 2): (TS19, RNA in situ) PMID:9122247
- Ccdc3 (coiled-coil domain containing 3): (TS23, RNA in situ) PMID:21267068
- Ccdc93 (coiled-coil domain containing 93): (TS23, RNA in situ) PMID:21267068
- Cdc40 (cell division cycle 40): (TS23, RNA in situ) PMID:21267068
- Cfap126 (cilia and flagella associated protein 126): (TS23, RNA in situ) PMID:21267068
- Cfap44 (cilia and flagella associated protein 44): (TS23, RNA in situ) PMID:21267068
- Chrna6 (cholinergic receptor, nicotinic, alpha polypeptide 6): (TS23, RNA in situ) PMID:21267068
- Cobl (cordon-bleu WH2 repeat): (TS17, knock-in reporter) PMID:7586755
- Col2a1 (collagen, type II, alpha 1): (TS21, RNA in situ) PMID:1879363
- Col4a5 (collagen, type IV, alpha 5): (TS23, RNA in situ) PMID:21267068
- Corin (corin, serine peptidase): (TS19, immunohistochemistry) PMID:19951692; (TS23, RNA in situ) PMID:21267068
- Cp (ceruloplasmin): (TS23, RNA in situ) PMID:21267068
- Crim1 (cysteine rich transmembrane BMP regulator 1): (TS19, RNA in situ) PMID:10642437; (TS21, RNA in situ) PMID:10642437
- Dclk1 (doublecortin-like kinase 1): (TS21, western) PMID:10533048
- Dcx (doublecortin): (TS21, RNA in situ) PMID:10533048
- Dmrta2 (doublesex and mab-3 related transcription factor like family A2): (TS20, RNA in situ) PMID:21576465
- Dnah2 (dynein, axonemal, heavy chain 2): (TS23, RNA in situ) PMID:21267068
- Drc1 (dynein regulatory complex subunit 1): (TS23, RNA in situ) PMID:21267068
- Dtx4 (deltex 4, E3 ubiquitin ligase): (TS23, RNA in situ) PMID:21267068
- Dusp14 (dual specificity phosphatase 14): (TS23, RNA in situ) PMID:21267068
- Elmo1 (engulfment and cell motility 1): (TS23, RNA in situ) PMID:21267068
- En1 (engrailed 1): (TS20, RNA in situ) PMID:2908202
- En2 (engrailed 2): (TS20, RNA in situ) PMID:2908202
- Enc1 (ectodermal-neural cortex 1): (TS20, RNA in situ) PMID:28958789; (TS22, RNA in situ) PMID:28958789; 1 more
- Esrrg (estrogen-related receptor gamma): (TS19, RNA in situ) PMID:11025225
- Fev (FEV transcription factor, ETS family member): (TS23, RNA in situ) PMID:21267068
- Fgfbp3 (fibroblast growth factor binding protein 3): (TS23, RNA in situ) PMID:21267068
- Foxa1 (forkhead box A1): (TS17, immunohistochemistry) PMID:21093585; (TS20, immunohistochemistry) PMID:21093585; 1 more
- Foxa2 (forkhead box A2): (TS17, immunohistochemistry) PMID:21093585; (TS17, immunohistochemistry) PMID:8787761; 7 more
- Foxj1 (forkhead box J1): (TS23, RNA in situ) PMID:21267068
- Foxp1 (forkhead box P1): (TS20, immunohistochemistry) PMID:20175877
- Fzd1 (frizzled class receptor 1): (TS20, RNA in situ) PMID:17582687
- Fzd2 (frizzled class receptor 2): (TS17, RNA in situ) PMID:17582687; (TS20, RNA in situ) PMID:17582687
- Fzd6 (frizzled class receptor 6): (TS20, RNA in situ) PMID:17582687; (TS17, RNA in situ) PMID:17582687
- Fzd9 (frizzled class receptor 9): (TS17, RNA in situ) PMID:17582687
- Galnt1 (polypeptide N-acetylgalactosaminyltransferase 1): (TS20, RNA in situ) PMID:11159923
- Galnt2 (polypeptide N-acetylgalactosaminyltransferase 2): (TS20, RNA in situ) PMID:11159923
- Gba2 (glucosidase beta 2): (TS23, RNA in situ) PMID:21267068
- Gli1 (GLI-Kruppel family member GLI1): (TS20, RNA in situ) PMID:8787761
- Gm2a (GM2 ganglioside activator protein): (TS23, RNA in situ) PMID:21267068
- Gns (glucosamine (N-acetyl)-6-sulfatase): (TS23, RNA in situ) PMID:21267068
- Gpr37 (G protein-coupled receptor 37): (TS23, RNA in situ) PMID:21267068
- Hes5 (hes family bHLH transcription factor 5): (TS22, RNA in situ) PMID:28958789; (TS19, RNA in situ) PMID:28958789
- Id3 (inhibitor of DNA binding 3): (TS19, RNA in situ) PMID:8989524; (TS21, RNA in situ) PMID:7655079
- Ifne (interferon epsilon): (TS23, RNA in situ) PMID:21267068
- Iqcj (IQ motif containing J): (TS23, RNA in situ) PMID:21267068
- Irx6 (Iroquois homeobox 6): (TS19, RNA in situ) PMID:11520674
- Itgb1 (integrin beta 1 (fibronectin receptor beta)): (TS23, RNA in situ) PMID:21267068
- Itgb5 (integrin beta 5): (TS20, RNA in situ) PMID:11936189; (TS25, RNA in situ) PMID:11936189
- Kank1 (KN motif and ankyrin repeat domains 1): (TS23, RNA in situ) PMID:21267068
- Kcnj16 (potassium inwardly-rectifying channel, subfamily J, member 16): (TS23, RNA in situ) PMID:21267068
- Kif27 (kinesin family member 27): (TS23, RNA in situ) PMID:21267068
- Kitl (kit ligand): (TS20, immunohistochemistry) PMID:10364428; (TS17, immunohistochemistry) PMID:10364428; 1 more
- Lama3 (laminin, alpha 3): (TS24, RNA in situ) PMID:8081888; (TS22, RNA in situ) PMID:8081888
- Lamb2 (laminin, beta 2): (TS24, RNA in situ) PMID:8081888; (TS25, RNA in situ) PMID:8081888
- Lamp1 (lysosomal-associated membrane protein 1): (TS23, RNA in situ) PMID:21267068
- Lgr5 (leucine rich repeat containing G protein coupled receptor 5): (TS20, immunohistochemistry) PMID:30146491
- Lmx1a (LIM homeobox transcription factor 1 alpha): (TS24, RNA in situ) PMID:12351192; (TS20, knock-in reporter) PMID:21440093; 2 more
- Mab21l1 (mab-21-like 1): (TS20, RNA in situ) PMID:10349626
- Map3k19 (mitogen-activated protein kinase kinase kinase 19): (TS23, RNA in situ) PMID:21267068
- Mest (mesoderm specific transcript): (TS22, RNA in situ) PMID:28958789; (TS19, RNA in situ) PMID:28958789; 1 more
- Mipol1 (mirror-image polydactyly 1): (TS23, RNA in situ) PMID:21267068
- Mirg (miRNA containing gene): (TS23, RNA in situ) PMID:21267068
- Mmp17 (matrix metallopeptidase 17): (TS19, knock-in reporter) PMID:28926609
- Neurod1 (neurogenic differentiation 1): (TS19, RNA in situ) PMID:28958789; (TS20, RNA in situ) PMID:28958789
- Neurog2 (neurogenin 2): (TS19, RNA in situ) PMID:23324743
- Nnat (neuronatin): (TS17, RNA in situ) PMID:7556909
- Nr4a2 (nuclear receptor subfamily 4, group A, member 2): (TS20, immunohistochemistry) PMID:23324743
- Nrp1 (neuropilin 1): (TS20, immunohistochemistry) PMID:8575331
- Ntn1 (netrin 1): (TS20, RNA in situ) PMID:34169076
- Nwd1 (NACHT and WD repeat domain containing 1): (TS23, RNA in situ) PMID:21267068
- Pcp4l1 (Purkinje cell protein 4-like 1): (TS17, RNA in situ) PMID:15053978
- Pdcd4 (programmed cell death 4): (TS23, RNA in situ) PMID:21267068
- Pde10a (phosphodiesterase 10A): (TS23, RNA in situ) PMID:21267068
- Plce1 (phospholipase C, epsilon 1): (TS23, RNA in situ) PMID:21267068
- Plcl1 (phospholipase C-like 1): (TS23, RNA in situ) PMID:21267068
- Plpp3 (phospholipid phosphatase 3): (TS18, knock-in reporter) PMID:19123136
- Plxdc2 (plexin domain containing 2): (TS19, knock-in reporter) PMID:17280871; (TS19, RNA in situ) PMID:17280871; 1 more
- Ptch1 (patched 1): (TS20, RNA in situ) PMID:8787761
- Rdh5 (retinol dehydrogenase 5): (TS18, RNA in situ) PMID:9539749
- Rfx2 (regulatory factor X, 2 (influences HLA class II expression)): (TS23, RNA in situ) PMID:21267068
- Rmst (rhabdomyosarcoma 2 associated transcript (non-coding RNA)): (TS17, RNA in situ) PMID:20062813; (TS20, RNA in situ) PMID:20062813; 2 more
- Rspo2 (R-spondin 2): (TS19, immunohistochemistry) PMID:30146491; (TS23, RNA in situ) PMID:21267068; 1 more
- Scrn1 (secernin 1): (TS23, RNA in situ) PMID:21267068
- Serinc5 (serine incorporator 5): (TS23, RNA in situ) PMID:21267068
- Serpine2 (serine (or cysteine) peptidase inhibitor, clade E, member 2): (TS19, RNA in situ) PMID:8306878; (TS17, RNA in situ) PMID:8306878; 1 more
- Shh (sonic hedgehog signaling molecule): (TS17, immunohistochemistry) PMID:21093585; (TS20, immunohistochemistry) PMID:22696295; 6 more
- Sirpa (signal-regulatory protein alpha): (TS23, RNA in situ) PMID:21267068
- Slc4a4 (solute carrier family 4 (anion exchanger), member 4): (TS23, RNA in situ) PMID:21267068
- Slit1 (slit guidance ligand 1): (TS20, RNA in situ) PMID:22696295
- Slit2 (slit guidance ligand 2): (TS20, RNA in situ) PMID:22696295; (TS21, RNA in situ) PMID:10349621; 2 more
- Snx18 (sorting nexin 18): (TS23, RNA in situ) PMID:21267068
- Sorcs2 (sortilin-related VPS10 domain containing receptor 2): (TS19, RNA in situ) PMID:11165493; (TS22, RNA in situ) PMID:11165493
- Sox2 (SRY (sex determining region Y)-box 2): (TS20, immunohistochemistry) PMID:23324743
- Spon1 (spondin 1, (f-spondin) extracellular matrix protein): (TS22, RNA in situ) PMID:30146491
- Sulf1 (sulfatase 1): (TS17, RNA in situ) PMID:17593974; (TS19, RNA in situ) PMID:17593974
- Tcf12 (transcription factor 12): (TS19, RNA in situ) PMID:28958789; (TS22, RNA in situ) PMID:28958789; 1 more
- Tcf3 (transcription factor 3): (TS22, RNA in situ) PMID:28958789; (TS20, RNA in situ) PMID:28958789; 1 more
- Th (tyrosine hydroxylase): (TS22, immunohistochemistry) PMID:23324743; (TS21, immunohistochemistry) PMID:23324743; 2 more
- Tle4 (transducin-like enhancer of split 4): (TS19, RNA in situ) PMID:8892234
- Tmem14c (transmembrane protein 14C): (TS23, RNA in situ) PMID:21267068
- Tmem254 (transmembrane protein 254): (TS23, RNA in situ) PMID:21267068
- Tspan17 (tetraspanin 17): (TS23, RNA in situ) PMID:21267068
- Ttc6 (tetratricopeptide repeat domain 6): (TS23, RNA in situ) PMID:21267068
- Tub (TUB bipartite transcription factor): (TS18, RNA in situ) PMID:9700199
- Tubb3 (tubulin, beta 3 class III): (TS20, immunohistochemistry) PMID:23324743
- Usp8 (ubiquitin specific peptidase 8): (TS22, immunohistochemistry) PMID:20633544
- Wdpcp (WD repeat containing planar cell polarity effector): (TS23, RNA in situ) PMID:21267068
- Wipi1 (WD repeat domain, phosphoinositide interacting 1): (TS23, RNA in situ) PMID:21267068
- Wnt1 (WNT family member 1): (TS20, RNA in situ) PMID:3594565; (TS20, RNA in situ) PMID:17582687; 3 more
- Wnt5a (WNT family member 5A): (TS19, RNA in situ) PMID:17280871; (TS19, immunohistochemistry) PMID:23324743
- Wnt5b (WNT family member 5B): (TS19, RNA in situ) PMID:18364260
- Yju2 (YJU2 splicing factor): (TS23, RNA in situ) PMID:21267068
- Zfp799 (zinc finger protein 799): (TS23, RNA in situ) PMID:21267068

Structure: midbrain floor plate
Identifier: EMAPA:16975
Parent terms: is a floor plate; part of midbrain
